GO term: CENP-A containing chromatin assembly
Species: Drosophila melanogaster
Database: Gene Ontology annotations
Description: The formation of chromatin containing the histone H3 variant CENP-A to form centromeric chromatin. This specialised chromatin occurs at centromeric region in point centromeres, and the central core in modular centromeres.
Identifier: GO:0034080
Synonyms: CENP-A containing nucleosome assembly at centromere; centromere-specific histone exchange; centromeric DNA replication-independent nucleosome assembly; DNA replication-independent nucleosome assembly at centromere
Parent terms: is a chromatin organization; part of kinetochore assembly
Aspect: biological process
Evidence codes: IBA biological aspect of ancestor; IDA direct assay; IGI genetic interaction; IMP mutant phenotype

Genes annotated directly (6):
- Nasp (Nuclear autoantigenic sperm protein): involved in, IBA
- mam (mastermind): involved in, IBA
- Hat1 (Histone acetyltransferase 1): involved in, IMP PMID:26586808
- cal1 (chromosome alignment defect 1): involved in, IDA PMID:24469636
- Chrac-14 (Chromatin accessibility complex 14kD protein): involved in, IGI with HipHop PMID:24703848; IMP PMID:24703848
- HipHop (HP1-HOAP-interacting protein): involved in, IGI with Chrac-14 PMID:24703848
